cortical actin cytoskeleton organization
Macaca mulatta, Gene Ontology annotations

A process that is carried out at the cellular level which results in the assembly, arrangement of constituent parts, or disassembly of actin-based cytoskeletal structures in the cell cortex, i.e. just beneath the plasma membrane.

Identifier: GO:0030866
Synonyms: actin cortex stabilization; cortical actin cytoskeleton organisation; cortical actin cytoskeleton stabilization
Parent terms: is a actin cytoskeleton organization; is a cortical cytoskeleton organization
Child terms with annotated genes: actin cortical patch organization (3); actomyosin contractile ring organization (7); terminal web assembly (1)
Aspect: biological process
Evidence codes: IBA biological aspect of ancestor; IEA electronic annotation

Genes annotated directly (3):
- LLGL1 (LLGL scribble cell polarity complex component 1): involved in, IBA; IEA
- NCKAP1L (NCK associated protein 1 like): involved in, IBA; IEA
- RHOQ (ras homolog family member Q): involved in, IBA; IEA

Genes annotated directly: involved in, IEA (9):
ARF6 DLG1 EPB41 EPB41L1 EPB41L2 EPB41L3 KCNC3 MISP PLEK

Genes annotated directly: involved in, IBA (4):
ARPC1A, LLGL2, ROCK1, ROCK2

Further genes annotated to more specific terms (11):
- RACGAP1 (Rac GTPase activating protein 1)
- PLEC (plectin)
- ACTR3 (actin related protein 3)
- VIL1 (villin 1)
- IQGAP2 (IQ motif containing GTPase activating protein 2)
- ACTR3B (actin related protein 3B)
- RTKN (rhotekin)
- IQGAP3 (IQ motif containing GTPase activating protein 3)
- ANLN (anillin, actin binding protein)
- ARPC2 (actin related protein 2/3 complex subunit 2)
- IQGAP1 (IQ motif containing GTPase activating protein 1)
